Disease: autosomal dominant nonsyndromic deafness 6
Species: Mus musculus
Database: Alliance of Genome Resources disease annotations
Description: An autosomal dominant nonsyndromic deafness that is characterized by prelingual onset and low frequency progressive hearing loss and has material basis in mutation in the WFS1 gene on chromosome 4p16.
Identifier: DOID:0110584
Synonyms: autosomal dominant deafness 6; AUTOSOMAL DOMINANT NONSYNDROMIC HEARING LOSS 6; Deafness, Autosomal Dominant 14; Deafness, Autosomal Dominant 38; DFNA14; DFNA38
Parent terms: is a autosomal dominant nonsyndromic deafness
Evidence codes: IEA electronic annotation

Associated genes (1):
- Wfs1 (wolframin ER transmembrane glycoprotein): implicated via orthology, IEA based on WFS1 (Hsa)
